Gene set: Retrosplenial area, ventral part
Species: Mus musculus (genes given as human orthologs)
Database: Harmonizome dataset Allen Brain Atlas Adult Mouse Brain Tissue Gene Expression Profiles
Set type: tissue
Association: gene-tissue associations by differential expression of gene across tissues
Measurement: gene expression by in situ hybridization

High expression (416):
DDIAS, PLEKHH2, COX18, NUDT17, NAT8, OTC, OR4N5, GZMH, LOC100129924, GPAT3, TINAG, PYGM, SLC41A2, NAF1, ZYG11A, ALOX12B, OPN1LW, HS6ST3, ABCB4, EPG5, TEX30, DAB2, C11orf65, DKKL1, ANKRD29,
SHISA5, LOC101928761, TKTL2, FANCC, NCEH1, DHX16, CDH1, NPNT, OPLAH, CLEC5A, TRIM32, KBTBD4, PPWD1, FERMT2, SPATA31F1, RAB6B, C11orf68, ABCD2, SATB1, AMBN, TP53I13, RAB33A, SLC66A1, KLHL31, CARS1,
POLD4, CYP2C8, MAN2A1, SUN1, ZNF365, HNRNPU, STRBP, TMEM44, LIMS2, C6orf118, CD36, CASQ1, FBXW7, PIGC, ATAD2, CSRNP3, CYB5R4, INO80D, REC114, ZNF175, CACNB4, KLRG1, SCGB1A1, SHBG, NSL1,
FYB2, PEX16, OR1D2, KLHL27, CHN1, ALAS2, SCNN1A, WDR25, LAMC2, BCL11A, CIB3, HSPBP1, LSR, SNAI3, CTLA4, KCNN4, HSD11B1, PI15, C17orf75, EPOR, PJVK, ANPEP, KLHDC3, PPIG, TIMMDC1,
EMC2, ABHD17A, MYO1E, CD3G, RS1, UBE2D1, NYAP2, COL6A6, ADGB, DCSTAMP, BTN2A2, GNL2, GSK3B, PCDHGA6, PTPN14, DMRTB1, RNF144A, CCDC158, GNL3, H2BW2, SIM1, EIF5B, CCDC18, ZNF593, MAPK10,
RGS13, FSHR, KREMEN2, RLIG1, SCAI, LOC102723903, SEPTIN1, KRTAP15-1, CORT, CXorf65, ANGPT4, FANCI, ADRA1D, STRN4, TMEM200A, PLPP7, GAB2, NFIX, RAB11FIP4, ARRDC5, SERPINI1, RDM1, RALGPS1, OTOP1, ARFGAP2,
ZBTB7A, ZNF260, ATP9B, SULF2, ZNRF4, ZNF91, ZNF250, AQP2, AGRP, PPIL1, NEURL2, TCEANC, TSPAN7, PCDH9, TRPM6, TBC1D30, SULT6B1, TOX, ZIC5, NUAK1, GARNL3, LACTB2, C14orf93, INTS12, JAG1,
PM20D2, MEX3C, PCDHA6, CREBBP, EIF1AY, MLLT3, SLC11A1, SLC34A2, MALL, VTI1A, BSDC1, DPH1, CLCN2, CDS1, ZNF790, TM9SF1, EIF2S2, ADAM2, OSBPL2, FMN1, IKZF2, WNT10A, LRP1, CBFA2T3, PHF7,
HNRNPL, KCNQ5, MANEA, SLC39A4, MAF1, DUSP3, ZBTB42, CXCL2, HOATZ, SYNGR1, ARL16, TNFRSF11A, CCDC71L, FAM3B, ADRA1A, SEC14L3, NCBP2, SERPINF2, PPY, FRY, MEI4, SPMIP5, FXN, SS18L2, LRRK1,
IRGC, KBTBD12, TRIAP1, ZNF616, FARP1, H2AC15, ZMIZ2, CCDC28A, ELL2, FAM234B, DNAAF3, COL4A5, PI4KA, HELT, TMEM74, NLRP3, SMARCA4, RHOC, WIPF2, SMIM19, KRT32, NMU, INA, SPRED3, PIM3,
DDIT3, NDST3, ARAP1, MYO1H, BZW1, OSM, GPR33, CENPK, ZNF467, KANSL1L, MINPP1, ICAM2, SLC61A1, NACC1, NPM3, ZBTB16, SOX13, SPAG6, ZCCHC24, NLGN1, ZDHHC23, KIAA0232, MRPL48, USF2, NCKAP1,
SLC28A1, WEE1, ANXA1, VAMP5, DDX46, PSMC3IP, OSBPL1A, ARAP2, VPS13A, DDX56, BTBD8, KCNH7, ELP1, DDO, CARNMT1, FIRRM, ARNT, OR6N1, DKK3, PKNOX2, CDC25B, GRAMD2A, GTPBP3, DHX35, ZSCAN30,
GPCPD1, CPOX, ASCL2, PCDHA1, C4orf36, NAA50, FAM227B, OR52H1, GNL1, FIGNL1, C1orf50, SPATA2, RFX2, TRAK2, SLC13A3, CACNA1S, SNX13, PI4K2B, ROCK2, ABO, ANTXR1, DCTN4, CRTAM, PACSIN3, WBP2NL,
SERPINB12, HEMK1, NUDT16L1, FHIP1B, ABCB6, ASB1, DNM2, RBPMS, ROS1, FXYD7, ITGA5, ZFPM2, LDB2, MYL2, ZNF239, PRAP1, CD34, GZMA, HSCB, PPID, GALNT9, PDZRN3, OR2AG1, PNPLA1, ING2,
TRIM31, SCO1, PUS7L, SPO11, ZBTB7B, TECRL, RHOBTB2, C4orf46, PPP1R27, TES, CNGA1, TEKT5, MEOX2, ENTREP2, RCN3, ZC3H10, SRPK2, OSBPL3, IL7, MAPK8IP3, FRAT2, TEDC2, MSS51, RAB39B, SNW1,
GTF3A, FAM227A, TBX22, PDLIM1, YBX3, IL20RA, LZTR1, INHBE, MXD1, TLNRD1, IFT70B, BRK1, PGAP3, SNX25, ITGAD, KAT14, POLR2H, CLIP2, SRARP, CENPO, MST1R, ZC4H2, JCAD, SMYD5, SLC15A3,
IL6, CDKL4, GCFC2, TEX36, TRIM10, ALDH7A1, CHRD, FAM117B, NR4A1, TTK, IGFBP1, SLC35E2B, FCN1, PCNX2, TBL1XR1, DDX11

Low expression (606):
CEP68, CCDC146, NBR1, TSPEAR, ZNF384, ISLR2, TMC1, HCRTR2, ASB2, IRF6, CARD11, YBEY, IL1A, DUT, CPA6, SLC13A1, HSD3B1, CRISP2, ZFAND5, KCNRG, NUP37, SLC2A9, CCRL2, PAOX, TSPO,
PHOSPHO2, PDSS2, RORC, SRPX, TTC29, TYMS, WNT4, NR2F2, TPGS2, ACE2, MAP2K3, WFDC2, AGPAT3, LRRN4CL, HPCAL1, CD22, ODAPH, SERPINB13, ARHGAP24, UPP2, SLC41A3, INO80C, ZNF202, LSM12, C2orf68,
ARHGAP22, TMEM101, PCTP, ZBTB39, RENBP, TMEM120B, MAGEL2, HTR7, DENND10, HSPA13, DSC2, SLC12A7, AQP9, GPX6, TRIM42, SCGB3A2, PDS5B, CCDC85A, SHROOM1, WIF1, CD300LF, ATM, TSSK2, CAMSAP1, C1QTNF6,
PEAR1, GMIP, ERICH6, ARHGAP30, RAG1, C21orf91, LDHD, CCS, UFL1, FOXD3, IL33R, HORMAD1, HMMR, AVP, ALDOB, FNDC11, LOC730159, RAPSN, F2RL2, SOX11, FETUB, TATDN3, TRIM55, RCBTB2, EPS15L1,
IRGM, LRP5, FLT3LG, CCNA2, RPS13, MAGEE2, GOLGA4, GNPNAT1, GLB1L2, TUBGCP4, ABRACL, LRRIQ3, DQX1, POU2AF2, PEX7, RBM19, TRIM24, CHDH, FGF20, AKAP8, LAT, BAMBI, MUC13, NMUR1, ASCC3,
SLC11A2, LIG1, POC5, MARVELD2, EPS8L3, B3GNT8, LHX4, LAPTM5, GPHN, FIMP1, UGT1A3, ACSM5, CCDC181, LDLRAP1, CYP7A1, CREM, BUB1B, CD8B, SLC45A3, VN1R4, BST1, RBL1, TMEM9, FGL2, FRZB,
GTF2H2, FBXL4, DBH, HEXD, PAX8, PTPRM, NRL, APOC2, FOXO1, SNX22, ESRP2, ARMH3, ADGRF3, C12orf56, ZNF394, OTX1, VARS2, ARID1A, LRCH1, MCOLN3, SYNDIG1L, COL4A2, LGALS8, CNNM3, ADAMTS5,
FGF7, MYO1G, GALR2, CHIC2, ZNF654, WDSUB1, PELI3, RAC2, TSSK3, UCN3, TNFAIP8, AKTIP, NCK1, TEKT1, FAAP100, SLC22A14, DIS3L, TMPRSS15, CFAP126, NR5A1, LCP1, BACE2, LY75, CHAD, PBX3,
PAX7, EIF2AK4, DNAJC16, TFF3, KIFC1, YDJC, TEKT3, GLYAT, LHFPL1, RADIL, LY86, EN2, RTL8B, RNASE4, ESR1, SH3TC2, ZBBX, PDCL, SEC16B, SELE, SLC2A10, NXPE2, CFAP95, VAC14, ADGRG2,
SOS2, TM7SF2, LGALS4, ANXA9, EAF2, WRN, FOXI1, STK17B, TBC1D4, N4BP2, ZNF503, TSPAN4, UGT1A1, KNG1, SLC30A7, TMC6, NSUN5, CARD9, MALSU1, EGFL6, H2BC10, ACCS, METAP1D, YPEL1, KCTD19,
PRKCSH, KMT2B, DYTN, IL21, BCL7C, TRIM25, MEFV, CYTIP, HECA, CMTM7, ZNF773, ALOX15, ORMDL1, SF3A1, CISD3, SYTL3, DMBX1, DLL1, SEPTIN14, PRR15, QTRT1, KCNJ14, NHLH1, GPR151, GPR45,
TBX15, BMP2, MAGEH1, C3orf38, QPCT, VIPR2, VCP, ACOT8, LGALS9B, CIDEC, PDIA2, TAP1, GABRQ, IL17RB, PIBF1, PGLYRP2, CA9, SLCO5A1, SLC37A1, NELFB, PTPN21, INVS, TMEM107, IGF2BP2, PHOX2B,
IKZF1, MTAP, DHRS7, FIGN, LHX1, TRIM36, KDELR2, WNT7B, ZNF423, CXCR5, JAML, PCF11, FAM149B1, AGA, HTR1B, RPP40, ADGRF1, ITGB3BP, UBE2L6, USP48, WTIP, C1orf162, ETV3, TMEM87A, TEX10,
SPINK5, PCDH17, AHRR, P4HA2, CDRT4, TAF6L, BARD1, S100A5, ZNF786, TP53INP1, ANKRD16, BAHCC1, THOC3, E4F1, ADCY4, GREB1, CNN1, CDC20, PLCD4, STUB1, AP1M1, MMP3, SLC31A1, OSGIN1, CLEC12A,
REM1, PLCH1, ABHD5, JKAMP, MRE11, METTL24, NAA16, ADAMTS16, KLHL1, MUC20, KRT18, CRABP1, DACT1, SCG5, ABCA9, ING4, TCF21, TFEC, ACOXL, CD79B, CARNS1, KISS1R, ERH, CDCA7, C3,
PABPC4, FXYD3, ZNF267, RANBP10, NTF3, CD4, NGFR, SMARCD3, STEAP4, WNT3, CDC34, ATP1B4, HHATL, MGAM, ARHGAP28, PTDSS2, ENTPD8, CFAP43, BFSP1, ARSI, SPATA18, CDC42EP5, OR2T6, SHC4, TEX46,
OR51F2, GK2, GEN1, C1QL4, APOA4, DPP4, UNC45B, BCL9L, VAT1, SLC60A2, GLUD1, MCEE, SLC10A2, UPK1B, EHF, ABTB2, TH, MMP19, SLC25A30, MMS22L, GPR101, GMPS, NDC80, E2F4, CYP4A22,
CDO1, MYH7, TEK, GBX2, L2HGDH, GUCA2A, LTO1, SPATA21, A1CF, SLC39A9, CCDC157, PDCD11, TRIM6, GDAP2, SYT6, LIME1, NEK4, ZNF583, MIS18BP1, PAN2, NEGR1, YIPF6, IPO4, DHX34, TACR1,
ZNF595, RPL35A, ABRAXAS2, BFAR, SCARA5, ID4, NCAPG2, TFB1M, ACADS, FIZ1, POLR3E, THRA, ZAP70, PRPF3, DUSP28, LRRC18, SAXO1, HSD17B13, TRIOBP, PKP1, ACSF3, FBXO16, SYNRG, SH3BP5L, TPO,
RSRC1, UGT2B17, HAP1, E2F7, RNF138, TRH, KARS1, DHCR7, MEPE, BRCA1, FBXL18, SYT4, SACK1B, KRT39, UCMA, PDE6B, C19orf47, NELFE, RFTN1, AGFG2, MRGPRD, MATN1, ERCC4, PLBD1, TAS2R39,
TRIP13, AP1M2, R3HDML, CANT1, SLC44A2, HAO1, MS4A6A, TMIE, F7, TAL2, SPAG11B, MGARP, TEX35, LRRIQ1, ELK1, TMEM72, TMEM114, NGB, MRGPRE, CEP57L1, ARHGAP45, FBRS, VWA3A, DYRK1A, TACR2,
ZCRB1, AIF1, EIF4EBP2, FAM107B, ERCC8, ZNF454, SEMA5B, ZMPSTE24, NICN1, KCNA10, ZZZ3, PTGR2, CLCN5, DNAAF2, ARHGAP42, UTP6, ZMAT5, SCPEP1, PXK, WNT11, CEP170, HAUS8, TMA16, SPIDR, MORC2,
MRPL46, FZD9, CAPZA3, MPLKIP, KITLG, SRBD1, ADISSP, CCDC171, EGF, DSG1, TTC12, HSF2BP, GEM, FAM178B, GLS, VPS37B, TUBE1, CPB1, CD5, PTPRT, CIDEB, APOM, NUP133, PLET1, RNPC3,
CFL2, SLC12A4, KLHL5, SUN5, UTS2R, RAB7B, ARMH4, ZC3H12D, WDR11, DCAF17, CHST9, HOXC5, RAD54B, ABCG2, PEX14, KLHL10, ZCCHC8, MRPL33, FAM199X, GCGR, SLC12A9, KLHDC7A, WDR18, KANSL3, CGA,
FOXB1, CCR10, CPN1, SERPINE1, PAK2, CHML
